Compound: GW 5074
Species: Homo sapiens
Database: Probes & Drugs

Targets (39):
- ALOX15 (arachidonate 15-lipoxygenase): biochemical pActivity 4.9
- APEX1 (apurinic/apyrimidinic endodeoxyribonuclease 1): biochemical pActivity 4.4
- BLM (BLM RecQ like helicase): biochemical pActivity 4.35
- BRCA1 (BRCA1 DNA repair associated): biochemical pActivity 4.5
- CHRM1 (cholinergic receptor muscarinic 1): biochemical pActivity 4.6
- CYP1A2 (cytochrome P450 family 1 subfamily A member 2): biochemical pActivity 6.1
- CYP2C19 (cytochrome P450 family 2 subfamily C member 19): biochemical pActivity 4.5
- CYP2C9 (cytochrome P450 family 2 subfamily C member 9): biochemical pActivity 4.9
- CYP2D6 (cytochrome P450 family 2 subfamily D member 6 (gene/pseudogene)): biochemical pActivity 4.4
- CYP3A4 (cytochrome P450 family 3 subfamily A member 4): biochemical pActivity 5.3
- FFP: biochemical pActivity 4.25
- FTL (ferritin light chain): biochemical pActivity 4.5
- GMNN (geminin DNA replication inhibitor): biochemical pActivity 5.65
- HBB (hemoglobin subunit beta): biochemical pActivity 4.5
- HIF1A (hypoxia inducible factor 1 subunit alpha): biochemical pActivity 4.6
- HPGD (15-hydroxyprostaglandin dehydrogenase): biochemical pActivity 5.28
- HSD17B10 (hydroxysteroid 17-beta dehydrogenase 10): biochemical pActivity 5.0
- HTT (huntingtin): biochemical pActivity 7.0
- KIF15 (kinesin family member 15): cellular pActivity 5.6
- KMT2A (lysine methyltransferase 2A): biochemical pActivity 4.8
- LEF: biochemical pActivity 5.1
- LMNA (lamin A/C): biochemical pActivity 4.9
- MAP1LC3B (microtubule associated protein 1 light chain 3 beta): biochemical pActivity 6.66
- MAPK1 (mitogen-activated protein kinase 1): biochemical pActivity 4.72
- MAPT (microtubule associated protein tau): biochemical pActivity 5.4
- MEN1 (menin 1): biochemical pActivity 4.8
- MTOR (mechanistic target of rapamycin kinase): cellular pActivity 5.33
- NFKB1 (nuclear factor kappa B subunit 1): biochemical pActivity 5.05
- PLK1 (polo like kinase 1): biochemical pActivity 5.34
- PLK4 (polo like kinase 4): biochemical pActivity 6.64
- PMP22 (peripheral myelin protein 22): biochemical pActivity 4.42
- POLB (DNA polymerase beta): biochemical pActivity 4.5
- RAF1 (Raf-1 proto-oncogene, serine/threonine kinase): inhibitor; biochemical pActivity 8.05
- RECQL (RecQ like helicase): biochemical pActivity 4.62
- RORC (RAR related orphan receptor C): biochemical pActivity 4.53
- STAT6 (signal transducer and activator of transcription 6): biochemical pActivity 4.9
- THRB (thyroid hormone receptor beta): biochemical pActivity 4.35
- TSHR (thyroid stimulating hormone receptor): biochemical pActivity 4.65
- USP2 (ubiquitin specific peptidase 2): biochemical pActivity 4.78
